Organism: Homo sapiens
Source: DGIdb

Targets (4):
- EHMT2 (euchromatic histone lysine methyltransferase 2): DTC
- HPGD (15-hydroxyprostaglandin dehydrogenase): DTC
- RGS4 (regulator of G protein signaling 4): DTC
- VDR (vitamin D receptor): DTC

Compound: 5-HYDROXYINDOLEACETIC ACID
